# 2022-09-10 00:00:00

Organism: Homo sapiens
Source: miEAA, miRTarBase mature

microRNAs (3):
hsa-miR-100-5p, hsa-miR-192-5p, hsa-miR-215-5p
